microRNA set: SCF ubiquitin ligase complex (GO:0019005)
Species: Homo sapiens
Database: miEAA, GO Annotations indirect mature

microRNAs (821):
hsa-let-7a-2-3p, hsa-let-7a-5p, hsa-let-7b-5p, hsa-let-7c-3p, hsa-let-7c-5p, hsa-let-7d-5p, hsa-let-7e-5p, hsa-let-7f-5p, hsa-let-7g-3p, hsa-let-7g-5p, hsa-let-7i-5p, hsa-miR-1-3p, hsa-miR-100-3p, hsa-miR-100-5p, hsa-miR-101-3p, hsa-miR-103a-3p, hsa-miR-106a-5p, hsa-miR-106b-5p, hsa-miR-107, hsa-miR-10a-3p, hsa-miR-10a-5p, hsa-miR-10b-5p, hsa-miR-1178-3p, hsa-miR-1178-5p, hsa-miR-1184,
hsa-miR-1185-1-3p, hsa-miR-1185-2-3p, hsa-miR-1193, hsa-miR-1200, hsa-miR-1205, hsa-miR-1208, hsa-miR-122-3p, hsa-miR-122-5p, hsa-miR-122b-3p, hsa-miR-1233-5p, hsa-miR-1234-3p, hsa-miR-124-3p, hsa-miR-1246, hsa-miR-1249-5p, hsa-miR-1251-5p, hsa-miR-1255a, hsa-miR-1255b-5p, hsa-miR-125a-3p, hsa-miR-125a-5p, hsa-miR-125b-2-3p, hsa-miR-125b-5p, hsa-miR-1266-5p, hsa-miR-1267, hsa-miR-127-5p, hsa-miR-1273h-3p,
hsa-miR-1273h-5p, hsa-miR-1275, hsa-miR-1277-5p, hsa-miR-128-3p, hsa-miR-1281, hsa-miR-1283, hsa-miR-1285-3p, hsa-miR-129-1-3p, hsa-miR-129-2-3p, hsa-miR-129-5p, hsa-miR-1293, hsa-miR-1297, hsa-miR-1298-3p, hsa-miR-1301-3p, hsa-miR-1302, hsa-miR-1303, hsa-miR-1304-3p, hsa-miR-1304-5p, hsa-miR-1306-5p, hsa-miR-130b-3p, hsa-miR-130b-5p, hsa-miR-1323, hsa-miR-1343-3p, hsa-miR-135a-3p, hsa-miR-139-5p,
hsa-miR-142-3p, hsa-miR-143-5p, hsa-miR-144-3p, hsa-miR-1470, hsa-miR-148b-3p, hsa-miR-149-3p, hsa-miR-149-5p, hsa-miR-151a-5p, hsa-miR-155-3p, hsa-miR-155-5p, hsa-miR-1587, hsa-miR-15a-5p, hsa-miR-15b-5p, hsa-miR-16-5p, hsa-miR-17-3p, hsa-miR-17-5p, hsa-miR-181a-5p, hsa-miR-181b-2-3p, hsa-miR-181b-3p, hsa-miR-181b-5p, hsa-miR-181c-5p, hsa-miR-181d-5p, hsa-miR-182-3p, hsa-miR-182-5p, hsa-miR-183-5p,
hsa-miR-186-3p, hsa-miR-186-5p, hsa-miR-187-5p, hsa-miR-188-3p, hsa-miR-18a-3p, hsa-miR-18a-5p, hsa-miR-18b-5p, hsa-miR-1909-3p, hsa-miR-1909-5p, hsa-miR-190a-3p, hsa-miR-1915-3p, hsa-miR-192-3p, hsa-miR-192-5p, hsa-miR-193b-3p, hsa-miR-193b-5p, hsa-miR-194-5p, hsa-miR-195-3p, hsa-miR-195-5p, hsa-miR-196a-3p, hsa-miR-197-3p, hsa-miR-1976, hsa-miR-19a-3p, hsa-miR-19b-3p, hsa-miR-200a-5p, hsa-miR-200b-5p,
hsa-miR-202-3p, hsa-miR-203a-3p, hsa-miR-204-5p, hsa-miR-205-5p, hsa-miR-2052, hsa-miR-20a-5p, hsa-miR-20b-5p, hsa-miR-21-3p, hsa-miR-21-5p, hsa-miR-211-5p, hsa-miR-212-5p, hsa-miR-215-3p, hsa-miR-215-5p, hsa-miR-216a-3p, hsa-miR-216b-5p, hsa-miR-218-5p, hsa-miR-219a-1-3p, hsa-miR-219b-5p, hsa-miR-221-3p, hsa-miR-221-5p, hsa-miR-222-3p, hsa-miR-223-3p, hsa-miR-223-5p, hsa-miR-2276-3p, hsa-miR-2276-5p,
hsa-miR-2355-5p, hsa-miR-24-3p, hsa-miR-2467-3p, hsa-miR-2467-5p, hsa-miR-25-3p, hsa-miR-25-5p, hsa-miR-2681-5p, hsa-miR-2682-5p, hsa-miR-26a-5p, hsa-miR-26b-3p, hsa-miR-26b-5p, hsa-miR-27a-3p, hsa-miR-27b-3p, hsa-miR-296-3p, hsa-miR-297, hsa-miR-302a-3p, hsa-miR-302a-5p, hsa-miR-302b-3p, hsa-miR-302c-3p, hsa-miR-302d-3p, hsa-miR-302e, hsa-miR-3064-3p, hsa-miR-3064-5p, hsa-miR-3065-5p, hsa-miR-3074-5p,
hsa-miR-30a-5p, hsa-miR-30b-3p, hsa-miR-30b-5p, hsa-miR-30c-1-3p, hsa-miR-30c-2-3p, hsa-miR-30c-5p, hsa-miR-30d-5p, hsa-miR-30e-5p, hsa-miR-31-3p, hsa-miR-3115, hsa-miR-3121-3p, hsa-miR-3122, hsa-miR-3123, hsa-miR-3124-3p, hsa-miR-3127-3p, hsa-miR-3128, hsa-miR-3130-3p, hsa-miR-3133, hsa-miR-3135b, hsa-miR-3136-3p, hsa-miR-3136-5p, hsa-miR-3141, hsa-miR-3149, hsa-miR-3151-5p, hsa-miR-3153,
hsa-miR-3154, hsa-miR-3155a, hsa-miR-3155b, hsa-miR-3158-5p, hsa-miR-3160-3p, hsa-miR-3163, hsa-miR-3165, hsa-miR-3170, hsa-miR-3174, hsa-miR-3176, hsa-miR-3179, hsa-miR-3183, hsa-miR-3187-3p, hsa-miR-3187-5p, hsa-miR-3188, hsa-miR-3190-5p, hsa-miR-3191-3p, hsa-miR-3191-5p, hsa-miR-3192-5p, hsa-miR-3194-3p, hsa-miR-3197, hsa-miR-32-5p, hsa-miR-3202, hsa-miR-320a-3p, hsa-miR-320b,
hsa-miR-320c, hsa-miR-320d, hsa-miR-320e, hsa-miR-324-3p, hsa-miR-326, hsa-miR-329-3p, hsa-miR-330-3p, hsa-miR-330-5p, hsa-miR-331-3p, hsa-miR-335-3p, hsa-miR-335-5p, hsa-miR-339-5p, hsa-miR-340-3p, hsa-miR-340-5p, hsa-miR-342-5p, hsa-miR-34a-5p, hsa-miR-34b-5p, hsa-miR-3529-3p, hsa-miR-3606-3p, hsa-miR-3609, hsa-miR-361-3p, hsa-miR-3613-3p, hsa-miR-3616-5p, hsa-miR-362-3p, hsa-miR-3620-5p,
hsa-miR-3622b-5p, hsa-miR-363-3p, hsa-miR-363-5p, hsa-miR-3652, hsa-miR-3660, hsa-miR-3663-5p, hsa-miR-3664-3p, hsa-miR-3667-5p, hsa-miR-367-3p, hsa-miR-3672, hsa-miR-3675-3p, hsa-miR-3678-3p, hsa-miR-3679-3p, hsa-miR-3681-3p, hsa-miR-3681-5p, hsa-miR-3689a-3p, hsa-miR-3689b-3p, hsa-miR-3689c, hsa-miR-3689d, hsa-miR-3691-5p, hsa-miR-3713, hsa-miR-3714, hsa-miR-371a-5p, hsa-miR-371b-3p, hsa-miR-371b-5p,
hsa-miR-372-3p, hsa-miR-372-5p, hsa-miR-373-3p, hsa-miR-373-5p, hsa-miR-374a-3p, hsa-miR-375-3p, hsa-miR-376a-5p, hsa-miR-377-5p, hsa-miR-378a-5p, hsa-miR-378g, hsa-miR-379-3p, hsa-miR-380-3p, hsa-miR-383-3p, hsa-miR-384, hsa-miR-3908, hsa-miR-3912-5p, hsa-miR-3913-5p, hsa-miR-3918, hsa-miR-3919, hsa-miR-3922-3p, hsa-miR-3924, hsa-miR-3925-3p, hsa-miR-3926, hsa-miR-3929, hsa-miR-3934-3p,
hsa-miR-3934-5p, hsa-miR-3941, hsa-miR-3974, hsa-miR-3975, hsa-miR-410-3p, hsa-miR-411-3p, hsa-miR-411-5p, hsa-miR-421, hsa-miR-423-3p, hsa-miR-423-5p, hsa-miR-424-5p, hsa-miR-425-3p, hsa-miR-425-5p, hsa-miR-4252, hsa-miR-4256, hsa-miR-4269, hsa-miR-4271, hsa-miR-4272, hsa-miR-4279, hsa-miR-4282, hsa-miR-4286, hsa-miR-4287, hsa-miR-4290, hsa-miR-4294, hsa-miR-4298,
hsa-miR-4313, hsa-miR-4319, hsa-miR-432-3p, hsa-miR-4324, hsa-miR-4326, hsa-miR-4328, hsa-miR-4420, hsa-miR-4421, hsa-miR-4422, hsa-miR-4423-5p, hsa-miR-4425, hsa-miR-4426, hsa-miR-4429, hsa-miR-4430, hsa-miR-4433a-3p, hsa-miR-4433b-3p, hsa-miR-4434, hsa-miR-4435, hsa-miR-4438, hsa-miR-4439, hsa-miR-4447, hsa-miR-4457, hsa-miR-4458, hsa-miR-4465, hsa-miR-4467,
hsa-miR-4468, hsa-miR-4469, hsa-miR-4472, hsa-miR-4474-5p, hsa-miR-4475, hsa-miR-4477a, hsa-miR-4478, hsa-miR-4483, hsa-miR-4485-5p, hsa-miR-4486, hsa-miR-4487, hsa-miR-4492, hsa-miR-4495, hsa-miR-4497, hsa-miR-4498, hsa-miR-449b-3p, hsa-miR-449c-5p, hsa-miR-4500, hsa-miR-4505, hsa-miR-450a-1-3p, hsa-miR-450a-5p, hsa-miR-4510, hsa-miR-4511, hsa-miR-4513, hsa-miR-4514,
hsa-miR-4516, hsa-miR-4518, hsa-miR-451b, hsa-miR-4524a-5p, hsa-miR-4524b-5p, hsa-miR-4525, hsa-miR-4526, hsa-miR-4528, hsa-miR-4540, hsa-miR-4639-3p, hsa-miR-4639-5p, hsa-miR-4646-5p, hsa-miR-4647, hsa-miR-4651, hsa-miR-4656, hsa-miR-4659a-3p, hsa-miR-4659b-3p, hsa-miR-4662b, hsa-miR-4664-5p, hsa-miR-4665-5p, hsa-miR-4667-3p, hsa-miR-4667-5p, hsa-miR-4668-3p, hsa-miR-4668-5p, hsa-miR-4670-3p,
hsa-miR-4675, hsa-miR-4681, hsa-miR-4684-5p, hsa-miR-4685-3p, hsa-miR-4687-5p, hsa-miR-4691-5p, hsa-miR-4692, hsa-miR-4693-3p, hsa-miR-4695-5p, hsa-miR-4696, hsa-miR-4698, hsa-miR-4700-5p, hsa-miR-4701-5p, hsa-miR-4703-3p, hsa-miR-4708-5p, hsa-miR-4709-3p, hsa-miR-4709-5p, hsa-miR-4711-5p, hsa-miR-4713-5p, hsa-miR-4714-3p, hsa-miR-4716-3p, hsa-miR-4716-5p, hsa-miR-4722-3p, hsa-miR-4722-5p, hsa-miR-4723-3p,
hsa-miR-4723-5p, hsa-miR-4724-5p, hsa-miR-4725-3p, hsa-miR-4725-5p, hsa-miR-4728-5p, hsa-miR-4729, hsa-miR-4730, hsa-miR-4731-3p, hsa-miR-4735-3p, hsa-miR-4735-5p, hsa-miR-4740-3p, hsa-miR-4741, hsa-miR-4742-5p, hsa-miR-4747-5p, hsa-miR-4753-3p, hsa-miR-4753-5p, hsa-miR-4755-3p, hsa-miR-4756-3p, hsa-miR-4757-5p, hsa-miR-4760-3p, hsa-miR-4762-3p, hsa-miR-4762-5p, hsa-miR-4768-3p, hsa-miR-4768-5p, hsa-miR-4775,
hsa-miR-4779, hsa-miR-4781-3p, hsa-miR-4786-5p, hsa-miR-4787-5p, hsa-miR-4789-5p, hsa-miR-4793-3p, hsa-miR-4794, hsa-miR-4795-5p, hsa-miR-4796-3p, hsa-miR-4797-5p, hsa-miR-4801, hsa-miR-483-5p, hsa-miR-484, hsa-miR-485-5p, hsa-miR-491-5p, hsa-miR-493-3p, hsa-miR-493-5p, hsa-miR-497-5p, hsa-miR-5001-5p, hsa-miR-5008-5p, hsa-miR-500a-3p, hsa-miR-500b-3p, hsa-miR-5010-5p, hsa-miR-5011-5p, hsa-miR-503-5p,
hsa-miR-504-3p, hsa-miR-505-3p, hsa-miR-508-5p, hsa-miR-5089-3p, hsa-miR-5092, hsa-miR-510-3p, hsa-miR-511-3p, hsa-miR-512-3p, hsa-miR-513a-3p, hsa-miR-513b-3p, hsa-miR-513b-5p, hsa-miR-513c-3p, hsa-miR-513c-5p, hsa-miR-514b-5p, hsa-miR-517-5p, hsa-miR-5187-3p, hsa-miR-5189-3p, hsa-miR-5189-5p, hsa-miR-518a-5p, hsa-miR-518c-5p, hsa-miR-5193, hsa-miR-5196-5p, hsa-miR-519a-3p, hsa-miR-519b-3p, hsa-miR-519c-3p,
hsa-miR-519d-3p, hsa-miR-519d-5p, hsa-miR-520a-3p, hsa-miR-520b-3p, hsa-miR-520c-3p, hsa-miR-520d-3p, hsa-miR-520e-3p, hsa-miR-520g-3p, hsa-miR-520g-5p, hsa-miR-520h, hsa-miR-526b-3p, hsa-miR-527, hsa-miR-532-3p, hsa-miR-541-5p, hsa-miR-544a, hsa-miR-544b, hsa-miR-548a-3p, hsa-miR-548aa, hsa-miR-548ac, hsa-miR-548ae-3p, hsa-miR-548ag, hsa-miR-548ah-3p, hsa-miR-548ah-5p, hsa-miR-548ai, hsa-miR-548aj-3p,
hsa-miR-548am-3p, hsa-miR-548an, hsa-miR-548ap-3p, hsa-miR-548aq-3p, hsa-miR-548ar-3p, hsa-miR-548as-3p, hsa-miR-548at-3p, hsa-miR-548au-3p, hsa-miR-548ay-3p, hsa-miR-548az-3p, hsa-miR-548b-3p, hsa-miR-548ba, hsa-miR-548bb-3p, hsa-miR-548c-3p, hsa-miR-548d-3p, hsa-miR-548e-3p, hsa-miR-548e-5p, hsa-miR-548f-3p, hsa-miR-548h-3p, hsa-miR-548j-3p, hsa-miR-548o-3p, hsa-miR-548p, hsa-miR-548s, hsa-miR-548t-3p, hsa-miR-548v,
hsa-miR-548x-3p, hsa-miR-548z, hsa-miR-554, hsa-miR-5579-5p, hsa-miR-558, hsa-miR-5582-3p, hsa-miR-5585-3p, hsa-miR-5586-3p, hsa-miR-5587-3p, hsa-miR-567, hsa-miR-5680, hsa-miR-5681b, hsa-miR-5690, hsa-miR-5691, hsa-miR-5692a, hsa-miR-5693, hsa-miR-5694, hsa-miR-5697, hsa-miR-5698, hsa-miR-5699-3p, hsa-miR-570-5p, hsa-miR-5701, hsa-miR-5703, hsa-miR-571, hsa-miR-573,
hsa-miR-574-3p, hsa-miR-5787, hsa-miR-579-3p, hsa-miR-582-5p, hsa-miR-583, hsa-miR-586, hsa-miR-587, hsa-miR-588, hsa-miR-590-3p, hsa-miR-590-5p, hsa-miR-593-5p, hsa-miR-595, hsa-miR-596, hsa-miR-603, hsa-miR-605-3p, hsa-miR-606, hsa-miR-6076, hsa-miR-6077, hsa-miR-608, hsa-miR-6086, hsa-miR-612, hsa-miR-6127, hsa-miR-6129, hsa-miR-6130, hsa-miR-6131,
hsa-miR-6132, hsa-miR-6133, hsa-miR-6134, hsa-miR-615-3p, hsa-miR-616-5p, hsa-miR-622, hsa-miR-624-3p, hsa-miR-624-5p, hsa-miR-625-5p, hsa-miR-627-3p, hsa-miR-629-3p, hsa-miR-637, hsa-miR-640, hsa-miR-642a-5p, hsa-miR-646, hsa-miR-6499-3p, hsa-miR-6501-5p, hsa-miR-6504-5p, hsa-miR-6513-5p, hsa-miR-6516-5p, hsa-miR-653-5p, hsa-miR-655-5p, hsa-miR-656-3p, hsa-miR-658, hsa-miR-660-3p,
hsa-miR-664a-5p, hsa-miR-664b-3p, hsa-miR-665, hsa-miR-6715b-5p, hsa-miR-6717-5p, hsa-miR-6719-3p, hsa-miR-6722-3p, hsa-miR-6727-3p, hsa-miR-6729-3p, hsa-miR-6730-3p, hsa-miR-6731-5p, hsa-miR-6732-5p, hsa-miR-6733-5p, hsa-miR-6734-3p, hsa-miR-6737-5p, hsa-miR-6739-5p, hsa-miR-6742-5p, hsa-miR-6744-3p, hsa-miR-6744-5p, hsa-miR-6745, hsa-miR-6747-3p, hsa-miR-6747-5p, hsa-miR-6748-5p, hsa-miR-6749-3p, hsa-miR-6752-3p,
hsa-miR-6752-5p, hsa-miR-6756-3p, hsa-miR-6756-5p, hsa-miR-6758-5p, hsa-miR-6760-3p, hsa-miR-6760-5p, hsa-miR-6761-5p, hsa-miR-6762-3p, hsa-miR-6764-3p, hsa-miR-6764-5p, hsa-miR-6765-3p, hsa-miR-6765-5p, hsa-miR-6766-5p, hsa-miR-6768-3p, hsa-miR-6769a-5p, hsa-miR-6769b-3p, hsa-miR-6769b-5p, hsa-miR-6770-3p, hsa-miR-6770-5p, hsa-miR-6771-3p, hsa-miR-6773-3p, hsa-miR-6778-3p, hsa-miR-6778-5p, hsa-miR-6779-5p, hsa-miR-6780a-5p,
hsa-miR-6780b-5p, hsa-miR-6781-5p, hsa-miR-6783-3p, hsa-miR-6783-5p, hsa-miR-6785-5p, hsa-miR-6787-3p, hsa-miR-6788-5p, hsa-miR-6790-3p, hsa-miR-6792-3p, hsa-miR-6793-3p, hsa-miR-6794-3p, hsa-miR-6794-5p, hsa-miR-6795-3p, hsa-miR-6795-5p, hsa-miR-6796-5p, hsa-miR-6797-3p, hsa-miR-6797-5p, hsa-miR-6798-5p, hsa-miR-6799-5p, hsa-miR-6800-3p, hsa-miR-6804-3p, hsa-miR-6804-5p, hsa-miR-6805-3p, hsa-miR-6807-5p, hsa-miR-6808-5p,
hsa-miR-6809-3p, hsa-miR-6812-5p, hsa-miR-6814-5p, hsa-miR-6816-3p, hsa-miR-6817-3p, hsa-miR-6818-5p, hsa-miR-6819-3p, hsa-miR-6819-5p, hsa-miR-6820-5p, hsa-miR-6821-3p, hsa-miR-6822-3p, hsa-miR-6823-5p, hsa-miR-6824-3p, hsa-miR-6826-3p, hsa-miR-6827-3p, hsa-miR-6827-5p, hsa-miR-6829-5p, hsa-miR-6832-3p, hsa-miR-6832-5p, hsa-miR-6833-3p, hsa-miR-6836-5p, hsa-miR-6838-3p, hsa-miR-6838-5p, hsa-miR-6840-5p, hsa-miR-6841-3p,
hsa-miR-6842-3p, hsa-miR-6842-5p, hsa-miR-6843-3p, hsa-miR-6845-3p, hsa-miR-6846-3p, hsa-miR-6847-3p, hsa-miR-6848-3p, hsa-miR-6849-3p, hsa-miR-6849-5p, hsa-miR-6851-5p, hsa-miR-6853-5p, hsa-miR-6855-3p, hsa-miR-6855-5p, hsa-miR-6856-5p, hsa-miR-6857-3p, hsa-miR-6860, hsa-miR-6864-3p, hsa-miR-6867-3p, hsa-miR-6870-5p, hsa-miR-6871-5p, hsa-miR-6873-3p, hsa-miR-6873-5p, hsa-miR-6875-3p, hsa-miR-6877-3p, hsa-miR-6878-3p,
hsa-miR-6878-5p, hsa-miR-6879-3p, hsa-miR-6881-3p, hsa-miR-6882-5p, hsa-miR-6883-5p, hsa-miR-6884-5p, hsa-miR-6885-3p, hsa-miR-6887-3p, hsa-miR-6887-5p, hsa-miR-6890-5p, hsa-miR-6892-3p, hsa-miR-6892-5p, hsa-miR-6893-5p, hsa-miR-7-5p, hsa-miR-7106-5p, hsa-miR-7107-5p, hsa-miR-7110-3p, hsa-miR-7110-5p, hsa-miR-7111-5p, hsa-miR-7112-3p, hsa-miR-7113-3p, hsa-miR-7151-3p, hsa-miR-7152-5p, hsa-miR-7155-3p, hsa-miR-7155-5p,
hsa-miR-7159-5p, hsa-miR-7160-5p, hsa-miR-7162-3p, hsa-miR-744-3p, hsa-miR-744-5p, hsa-miR-759, hsa-miR-760, hsa-miR-762, hsa-miR-764, hsa-miR-765, hsa-miR-766-5p, hsa-miR-767-3p, hsa-miR-769-5p, hsa-miR-770-5p, hsa-miR-7703, hsa-miR-7852-3p, hsa-miR-7854-3p, hsa-miR-7975, hsa-miR-7977, hsa-miR-8055, hsa-miR-8057, hsa-miR-8064, hsa-miR-8066, hsa-miR-8073, hsa-miR-8075,
hsa-miR-8080, hsa-miR-8085, hsa-miR-8089, hsa-miR-8485, hsa-miR-873-3p, hsa-miR-877-3p, hsa-miR-877-5p, hsa-miR-885-3p, hsa-miR-887-5p, hsa-miR-9-3p, hsa-miR-92a-1-5p, hsa-miR-92a-3p, hsa-miR-92b-3p, hsa-miR-92b-5p, hsa-miR-93-3p, hsa-miR-93-5p, hsa-miR-940, hsa-miR-941, hsa-miR-942-5p, hsa-miR-98-5p, hsa-miR-99a-5p
